Factor: SoxN (SoxNeuro)
Organism: Drosophila melanogaster
Source: ChIP-Atlas target genes
Method: ChIP-seq peaks within 1 kb of the transcription start site, averaged over public experiments; at most 1,000 genes are listed

Genes ranked by mean peak score (1000):
ORY, mtSSB, ave, Rpn6, Nrg, CG11857, eca, CG32939, CG18542, Creld, RhoGAP93B, Jwa, Hsp70Ba, CG14441, CG14440, RpL32, CG7943, Capr, CG5916, Mic26-27, Hacl, p24-2, Unc-115b, Snx27, Gp150,
CG1965, CG1105, CG4502, PGAP3, Hsepi, Ube3a, TAF1C-like, MESK2, CG7600, pds5, Mppe, kibra, CG2924, janB, janA, Sry-beta, Sry-alpha, rngo, Cdc50, CG8613, MED7, Cap-H2, Epg5, Dpit47, Adf1,
XNP, CG5116, CG42488, pug, CG46459, CG31122, CG14683, mth, Ptpmeg, CG9636, CG33722, CG18749, CG4281, CG14054, osa, Pxt, His4:CG33909, His4:CG33905, His4:CG33903, His4:CG33901, His4:CG33889, His4:CG33887, His4:CG33885, His4:CG33883, His4:CG31611,
His3:CG33866, His3:CG33863, His3:CG33860, His3:CG33857, His3:CG33854, His3:CG33851, His3:CG33848, His3:CG33845, His3:CG33842, His3:CG33839, His3:CG33836, His3:CG33833, His3:CG33830, His3:CG33827, His3:CG33824, His3:CG33821, His3:CG33818, His3:CG33815, His3:CG33812, His3:CG33809, His3:CG33806, His3:CG33803, His3:CG31613, CG13692, CG11885,
tej, spin, Unc50, CG8043, CG11755, CG6325, CaBP1, Usp5, BtbVII, CG13096, eIF3f1, SCCRO4, Pex23, CG5273, CG11964, Prosalpha7, CG1671, Oatp30B, SMC1, Pep, Hsp68, Mtch, Mkp, CG34140, CG17129,
hdm, Ykt6, jagn, PRL-1, EndoGI, CG12163, udd, Cul4, RpS2, Coq7, nanos, CG11779, gb, CG5815, CG4853, Kyat, STUB1, bun, Rs1, CG9641, CG3165, CG30373, FAM21, CG11180, Chc,
Pym, Hsp110, CG18596, Usp47, DnaJ-1, CG30195, CG2852, Sf3b1, Nle, CG42788, CG7650, Vps16A, TrpRS, hts, CalpA, Tnpo-SR, Snapin, HemK2, CG5510, Mapmodulin, Paip2, nclb, CG30016, CG30015, mnb,
CG6788, a10, Fit2, Srp14, EloB, Idh3b, Rab30, Caper, aux, Pax, CG31516, CG13085, Alp12, GC1, CG12213, snama, PGAP5, OstDelta, CG14488, CheA56a, CG30122, Dys, gammaCOP, CG11030, sud1,
eIF3c, PIG-S, CG11168, CCHa1-R, Flo2, CG32590, Grx5, tHMG1, CCT1, His2B:CG33904, His2B:CG33898, His2B:CG33896, His2B:CG33894, His2B:CG33892, His2B:CG33890, His2A:CG33865, His2A:CG33862, His2A:CG33850, His2A:CG33847, His2A:CG33844, His2A:CG33841, His2A:CG33838, His2A:CG33835, His2A:CG33832, His2A:CG33808,
su(w[a]), Spn, Hsp70Ab, Hsp70Aa, prg, Nup358, Agpat2, PpD3, CG12948, grsm, Spc25, mi, RabX1, rump, PolA1, CG9175, bigmax, Hmu, TTLL4A, wake, loco, Pex10, CG12099, CG15362, CG15356,
elB, mRpL4, CG4440, Ubc6, mRpL42, PIG-N, Vps36, Liprin-beta, mute, RpS30, PIG-V, Pif1B, Pif1A, CCT7, eIF4E6, CG1951, chk, Tango6, Sf3a1, Nak, Irc, CG45092, wmd, mRF1, levy,
alph, CkIalpha, CG9426, CG31041, UQCR-14, TER94, IntS4, klar, Pcif1, BORCS6, M6, Glg1, Bulli, CG10147, Ptpmeg2, CG9215, CG8097, CG1142, CrebB, mrn, PIG-U, CG13097, CG12301, Yip1d1, Cubn2,
CG14130, jvl, eff, ND-B14.5A, NAT1, Map205, stl, CycB, Mgat1, CG43308, lost, CG9853, CG15118, CG15111, CG7457, RIOK2, GlnRS, CG4554, IntS8, hfw, Mur2B, CG3740, Sik3, CG30349, CCT8,
gudu, CG5149, Dbp45A, CG13742, l(2)k01209, CG42271, Sec24CD, Nph, Nlp, CG4612, Brca2, rb, CHOp24, Polr2J, CG15141, ewg, CG3777, Ehbp1, His2B:CG33910, His2B:CG33908, His2B:CG33906, His2B:CG33902, His2B:CG33900, His2B:CG33888, His2B:CG33886,
His2B:CG33884, His2B:CG33882, His2B:CG33880, His2B:CG33878, His2B:CG33876, His2B:CG33874, His2B:CG33872, His2B:CG33870, rux, Su(var)2-HP2, Sec61beta, MCTS1, Spec2, Socs16D, RpL13A, Dph4, Vps15, CG8420, sra, Bin1, Scsalpha1, CG14657, Rab19, HSPC300, CG3163,
Lk, CG34039, slo, Ppox, vers, wfs1, sob, Nup133, CG3744, CG31381, CG11089, RanBPM, His2B:CG33868, Dci, unk, Sar1, Rab35, scu, Swt1, Tfb1, Arc2, CG9135, Sumo, Pp2A-29B, CSN8,
Slbp, Rpn2, CG4707, CG42361, CG42360, CG3760, CG30427, Sec61alpha, Daxx, nmo, Sec3, Pop4, CG9776, COX7B, CG14645, Pop2, CG6928, wgn, CG15390, Atxn7, THG, Rnmt, CG5004, Asator, pad,
SF2, Wdr92, Prestin, Mcm5, Art1, inc, fra, CG14795, Rga, Atu, Rab21, Coa7, Regnase-1, PIG-C, Dpm2, CG31974, CG12016, CG11454, Atx2, shi, Ndfip, Krn, Der-2, CG7484, Atpalpha,
foi, GstO1, stx, ras, CG11342, pod1, Usp7, CG3566, C3G, RpS28a, Plap, Mgat2, CG31922, Axn, CG6845, rut, Nipsnap, garz, CG8841, Bka, gzl, Ubc7, SMC3, lbe, CG6761,
CG16711, apt, Rtf1, CG4622, CG12096, CG11413, Bap60, Spps, CG13609, Rab10, CG17068, CG10347, ATP7, fax, Serinc, CG4610, nsl1, c(3)G, CG30389, Acyp2, fab1, CG33981, CG8950, Mov10, Actbeta,
sau, CG15387, Ccdc85, CG44774, ast, THADA, S, Hers, zf30C, CG8405, btn, Naa60, Efa6, kay, CG2224, CDase, mys, fs(1)h, Cdk2, Phm, Pask, scny, Ppat-Dpck, Papss, Sirt7,
CG5114, Dpm3, robo1, 312, Cep135, Pak, Stt3B, Kpc1, CG42542, CG11839, Tpr2, CG31493, sav, Ublcp1, Naa30A, CG11409, aurA, ap, drn, CG3281, bocks, Sec23, Mms19, MTA1-like, Kat60,
CG8312, Coa8, CG14818, Wdr33, CG2182, Ggt-1, sw, Zip48C, Zdhhc8, BCL7-like, RpS29, Apt1, RtcB, MYPT-75D, Atg14, nonC, RhoGAP68F, ND-SGDH, bug, Vps29, Tfb4, Diap2, CG46398, cpb, Ptpa,
Lap1, CG9662, Agps, Meltrin, dpr16, Pvr, Or9a, Neb-cGP, CG7881, CG3548, ATPsynF, viaf, kis, Mob2, CG31957, cyst, Alg9, Sirt4, Ptp61F, CG4119, HP4, CG8209, hppy, Ttc19, RNaseX25,
CG3732, Acn, shtd, Hira, CG6299, CG6294, fy, emb, Pi3K68D, Cap-D2, CG5721, Bub3, Sema1a, CG42324, CG32267, CG14971, TAF1B, Invadolysin, RpS25, MCU, CG7326, CG4820, Dora, cm, bic,
PI31, sloth2, sloth1, CG17574, ArfGAP1, dUTPase, GCS2beta, CG5131, Art8, unc-5, spas, Rad51D, Miro, D, CG8046, ssh, Nmnat, Aatf, bcn92, Trp1, Ptp52F, Lis-1, cnk, SP1029, vig,
Rpn10, sel, magu, Sox14, Smg5, Rubicon, Ance, Ent1, CG6923, CG43062, CG10600, ms(3)K81, ecd, Rb97D, CG5500, CG13806, neur, hyx, yellow-f2, raskol, COX7A, CG7488, Arl2, wkd, Hil,
CG9945, HDAC6, CG9114, trus, smid, SMSr, IKKepsilon, CG31678, enc, beta-PheRS, wac, DIP2, CG10038, tko, Tsr1, Ccm3, CG6136, tant, jar, Nsun5, Jon65Ai, CG42359, Atf-2, vimar, row,
Roc2, Ino80, Aptx, CG30156, CG17002, Buffy, tkv, noc, mRpL17, lectin-22C, Tudor-SN, Su(dx), sov, her, Trpgamma, Odj, Hsp70Bb, sut1, slv, omd, flfl, Orc5, CG14561, Arpc1, SmD3,
Oda, blp, Sbf, CG5478, Syx5, CG5861, Scm, Rme-8, Dh44, Rab7, Cont, Epp, dgrn, Uck, Sec20, Der-1, CG34290, mbt, Prtl99C, Pex1, Gga, Atg16, CG10565, Hip1, wapl,
eIF2gamma, corolla, Su(var)3-9, Set, Pfrx, ND-24, tyn, U4-U6-60K, RpS10b, Npl4, Lhr, CG7564, Bap55, cnc, Pcyt1, Pat1, CG32313, CG13506, eIF3a, CG5174, CG1074, Rpp25, CG17266, mkg-p, conv,
cass, Zip99C, Sps1, CG5757, CG5098, CG34133, Tpt, CG32554, CG13667, Ogdh, CNBP, CG9849, Upf1, su(sable), heph, Tfb5, RpL18A, Mfap1, MESR4, Dredd, CG31917, CG2003, ref(2)P, Svil, side-VII,
myo, ey, Pnn, Vago, Cul5, Cisd2, CG2076, Bicra, Brd8, mlt, Vap33, kto, eEF2, caup, arx, ND-ASHI, Fum1, CG6843, CG11396, Rrp46, PAN3, Irp-1B, CG32486, Nf1, RhoGAP19D,
CG1812, SmE, Fibp, Deaf1, CG34132, Best1, r2d2, Xbp1, Herp, CG9406, mRpL47, Kdm3, CG8176, mthl2, dome, Usp1, Ubqn, TM9SF3, CG9515, okr, fln, Ufc1, Nca, CG8389, CG7646,
CG3558, CG18810, Rtnl1, rno, mri, CG2906, CG14764, RhoGAPp190, Dhod, Sys1, milt, Tom7, CG8229, CG33199, a6, Sym, RfC3, Madm, CG31698, CG15404, htk, CkIIbeta, CG15525, CG11504, Hcs,
HDAC3, CG45100, fwe, CkIIalpha-i1, CG9003, CG34228, usp, CG4313, Actn, Cdep, Tmhs, RpL26, CG3902, Aprt, abd-A, Pde8, CG15073, phtf, l(3)73Ah, CG32163, Usp32, Rab8, Slu7, Pp1alpha-96A, Pkc98E,
cert, Tmem63, uno, svp, sip3, homer, goe, betaGlu, P58IPK, Liprin-alpha, SdhBL, Flacc, psidin, PIG-L, Nnf1a, HnRNP-K, CG9044, Glos, CG2938, Iswi, Cog1, CG33672, Mvk, mip120, dock,
MFS16, CG3862, CG34203, Alg3, vilya, dwg, RtGEF, La, lbl, ftz-f1, MICAL-like, CG11267, msl-1, CG10336, orion, bor, asun, Tao, Desat1, CG46427, CG17712, CG17648, CG17207, SoxN, CG7394,
CG14966, tio, lds, Klp67A, CG4452, CG10445, ckn, aPKC, mib1, chm, Nup153, CG9784, CG8617, Nf-YA, Srg3, Bet3, rpk, mEFTs, Pde11, Ntan1, GstE12, Doa, Dlip2, Dhc36C, CG33203,
CG15160, Spag1, RpL7-like, JhI-21, EMC3, Dpy-30L1, CG8321, CG7483, CG34164, CG11698, CG11694, polybromo, hyd, cpo, Galphaq, CG46309, CG45086, Hr3, CG46321, Rcd2, PPP4R2r, CG2887, CG18549, Abl, tin
